FOXF1 (forkhead box F1)
Homo sapiens, ChEA3 tissue library, breast

Content: genes co-expressed with the factor in samples of this tissue

Co-expressed genes (300):
TFPI2, GREM1, RP11-404P21.8, WNT5A, PENK, IL33, CXCL8, RSAD2, ESM1, MAP1A, HAS2, TMEM158, KRTAP21-2, INHBA, VEGFC, BDKRB1, TNFAIP6, GALNT5, DPP4, SCN9A, CHRM2, FGF2, TRPA1, TNFRSF11B, PAPPA,
IL12A, CCDC71L, IFIT2, FGF7, PID1, GPR68, FOXL1, CCL7, CXCL6, KRTAP13-2, RND3, SPON2, IL6, KRTAP1-5, PCDHGA3, AC004837.3, CXCL3, GREM2, UCHL1, GPR176, TMEM200A, RFX8, MAB21L1, TIMP1, SHC3,
CMPK2, CLEC11A, IGFBP6, SERPINE2, SSTR1, IFNE, EFEMP2, HSD11B1, CYP2S1, OAZ2, RGMB, GK, TWIST2, FRMPD4, ANTXR2, LPXN, SEMA3A, LACC1, FOXF2, SMPD1, CKAP4, SPOCK1, JCAD, LPAR1, EVC,
MAGED4, ITPRIP, ARHGAP24, RP11-417N10.3, HGF, SLC16A6, SSH1, PTCH2, SLC7A11, SIAE, MTND6P4, CXCL10, LONRF2P1, IL1B, TTI2, SGIP1, ITGA11, PTGS2, MSC, HS3ST3B1, LRTM1, PDGFRA, DKK3, MINAR2, AC004945.1,
TSPAN7, DSEL, C10orf55, PCDHGB4, FLNC, RIC8B, C3orf80, FOXD1, ENOX1, P3H3, GFPT2, ICAM1, TBX5, TRIM38, HS3ST3A1, GBP3, FBN1, MMP2, APOL1, RP11-231C18.3, AHRR, CDH2, RAI14, CCBE1, PRDM8,
RCN3, BCDIN3D, DCUN1D3, YAP1P1, ACKR4, TRO, VAT1L, CSGALNACT1, SAMD9L, ADAM19, BDKRB2, RNY4P13, SCARF2, RECK, ABCA1, ITGA5, BMP2, ADAMTS12, FOXE1, WNT3, MYOG, NALF1, LAMA4, MX2, RELN,
CD248, AMPD3, PCDHGA11, GSTT4, CNIH3, FMN2, FAM110B, GPR85, LOX, UBTFL9, CEMIP, GLI2, HAPLN1, IFI44, COLEC12, MARCHF4, TRPV2, RNASEH2B, RAB3B, STK33P1, KRTAP20-2, STC1, LRRN3, TRHDE, TMEM132B,
STEAP1, PAK3, FAM167A, TOX4, MICA, CNKSR2, CLIP2, CERCAM, FKBP10, NEFM, OAF, SRPX2, AKR1C1, TIAL1, CLMP, RP4-640E24.1, RNF150, AK5, NPR2, PRL, MTHFD2P1, ITGBL1, TTLL5, PGAP1, NPTX1,
RP11-395C17.1, RIGI, SOCS5, IFNWP19, CRLF1, SLX4IP, GABBR2, RPGRIP1, VASN, LRCH2, IFITM1, DENND5A, AC008914.1, PPM1N, CTD-2369P2.10, SLFN5, CXCL11, SCUBE1, DIRC1, MRGPRF, RP11-544O24.2, DISP2, SENP2, ABC13-47488600E17.1, FABP5P3,
PCDHGB3, KIF7, FAM76A, RP11-113I24.1, BTN2A1, ERCC4, CH17-232I21.1, SDC3, PTGFR, RASGRF2, ZNF527, NUDT19P3, SYNC, RP11-324F21.1, LRRC17, SAMD9, P4HA3, TOR4A, FSTL1, EPSTI1, FSCN1P1, AC008522.1, CELF4, PDE7B, TMEM107,
SYT14, ADAMTS6, ITGA2, OR8B5P, LRRC37A, FGF5, LCOR, SPOCD1, RP11-43P5.1, GAS6, MICU3, APOL2, TRIM5, EFR3B, ROBO1, MIA2, WNT5B, TPM2, TIMM50, NAV1, PDGFA, ETFBKMT, ADM, TMEM35A, EMILIN1,
HMGA1P1, PTGIR, PRR16, MAP4K4, IL24, ZNF354B, TTC39C, GSG1L, NAV3, SGCB, SHOX2, SH3KBP1, CTHRC1, ACSL4, APCDD1L, FKBP7, EPHB2, TSHZ3, CNRIP1, RPLP1P13, SH2B3, IGFBP7, IL7R, BDNF, DRAM1
